rRNA 2'-O-methylation
Macaca mulatta, Gene Ontology annotations

The addition of a methyl group to the 2'-oxygen atom of a nucleotide residue in an rRNA molecule during ribosome biogenesis.

Identifier: GO:0000451
Parent terms: is a rRNA methylation
Aspect: biological process
Evidence codes: IEA electronic annotation

Genes annotated directly (1):
- MRM2 (mitochondrial rRNA methyltransferase 2): involved in, IEA
